3'-phosphoadenosine 5'-phosphosulfate transport
Homo sapiens, Gene Ontology annotations

The directed movement of 3'-phosphoadenosine 5'-phosphosulfate, a naturally occurring mixed anhydride synthesized from adenosine 5'-phosphosulfate, into, out of or within a cell, or between cells, by means of some agent such as a transporter or pore.

Identifier: GO:0046963
Synonyms: 3'-phosphoadenosine 5'-phosphosulphate transport; adenosine 3'-phosphate 5'-phosphosulfate transport; PAPS transport
Parent terms: is a purine ribonucleotide transport; is a adenine nucleotide transport; is a sulfur compound transport
Child terms with annotated genes: 3'-phospho-5'-adenylyl sulfate transmembrane transport (2)
Aspect: biological process
Evidence codes: IBA biological aspect of ancestor; IDA direct assay

Genes annotated directly (2):
- SLC35B2 (solute carrier family 35 member B2): involved in, IDA PMID:12716889; IBA
- SLC35B3 (solute carrier family 35 member B3): involved in, IBA
